Organism: Xenopus laevis
Source: Gene Ontology annotations
Aspect: molecular function
Evidence codes: IEA electronic annotation

Genes annotated directly (1):
- echdc1.L (ethylmalonyl-CoA decarboxylase 1 L homeolog): enables, IEA

GO term: methyl/ethyl malonyl-CoA decarboxylase activity
Catalysis of the reaction: (S)-methylmalonyl-CoA + H+ = CO2 + propanoyl-CoA or (2S)-ethylmalonyl-CoA + H+ = butanoyl-CoA + CO2.
Identifier: GO:0004492
Parent terms: is a carboxy-lyase activity
